Set: methylmercuric chloride
Species: Homo sapiens
Database: Harmonizome dataset CTD Gene-Chemical Interactions
Link: http://ctdbase.org/detail.go?type=chem&acc=C004925
Set type: chemical
Association: gene-chemical associations by manual literature curation
Measurement: association by literature curation

Genes (39):
- SLC2A1 (solute carrier family 2 member 1)
- ALB (albumin)
- GCLC (glutamate-cysteine ligase catalytic subunit)
- S100B (S100 calcium binding protein B)
- SLC22A4 (solute carrier family 22 member 4)
- GNRH1 (gonadotropin releasing hormone 1)
- GPX1 (glutathione peroxidase 1)
- CCND1 (cyclin D1)
- GRIN2A (glutamate ionotropic receptor NMDA type subunit 2A)
- SLC1A3 (solute carrier family 1 member 3)
- RAC1 (Rac family small GTPase 1)
- BDNF (brain derived neurotrophic factor)
- CAT (catalase)
- TXNRD1 (thioredoxin reductase 1)
- SLC1A2 (solute carrier family 1 member 2)
- TUBB3 (tubulin beta 3 class III)
- CD86 (CD86 molecule)
- GLUL (glutamate-ammonia ligase)
- GSTP1 (glutathione S-transferase pi 1)
- GSR (glutathione-disulfide reductase)
- SOD2 (superoxide dismutase 2)
- RHOA (ras homolog family member A)
- CHKA (choline kinase alpha)
- NFE2L2 (NFE2 like bZIP transcription factor 2)
- CASP3 (caspase 3)
- PARG (poly(ADP-ribose) glycohydrolase)
- CCND3 (cyclin D3)
- FOS (Fos proto-oncogene, AP-1 transcription factor subunit)
- ELOVL3 (ELOVL fatty acid elongase 3)
- GLS (glutaminase)
- PARP1 (poly(ADP-ribose) polymerase 1)
- GRIN1 (glutamate ionotropic receptor NMDA type subunit 1)
- LHB (luteinizing hormone subunit beta)
- IL2 (interleukin 2)
- MAPT (microtubule associated protein tau)
- CDC42 (cell division cycle 42)
- ABCG2 (ATP binding cassette subfamily G member 2 (JR blood group))
- IL6 (interleukin 6)
- CCNE1 (cyclin E1)
